# Mixl1 (Mix paired-like homeobox)

Organism: Mus musculus
Source: TFLink, small- and large-scale evidence

Targets (3):
- Pdgfra (platelet derived growth factor receptor, alpha polypeptide)
- Gsc (goosecoid homeobox)
- Kdr (kinase insert domain protein receptor)
